Organism: Homo sapiens
Source: miEAA, miRTarBase mature

microRNAs (13):
hsa-miR-10a-5p, hsa-miR-10b-5p, hsa-miR-125a-5p, hsa-miR-125b-5p, hsa-miR-193b-3p, hsa-miR-331-3p, hsa-miR-4319, hsa-miR-504-5p, hsa-miR-513c-5p, hsa-miR-514b-5p, hsa-miR-610, hsa-miR-7848-3p, hsa-miR-92b-3p

microRNA set: GSS
